# lysine catabolic process (GO:0006554)

Organism: Drosophila melanogaster
Source: FlyEnrichr library GO Biological Process GeneRIF Predicted zscore
Set type: genes predicted for the term from their co-expression with genes already linked to it

Genes (108):
Spt6, Pcl, mus101, Girdin, TppII, Bub1, Nup153, slpr, msl-1, srl, Sec16, chif, wisp, CycA, Ptp69D, mld, lin, H, smg, Brca2, Bap170, enok, mud, Sas-4, ago,
dx, otu, Tlk, pps, rno, Top1, Sfmbt, polybromo, fs(1)h, hang, asp, Ranbp21, del, Fs(2)Ket, spd-2, lola, nito, stc, zld, rictor, NSD, msk, elg1, skd, osa,
Set8, Mi-2, E23, cnk, Acf, bin3, Mgtor, Tsc1, Uba1, POSH, btz, mnb, dco, mask, Cenp-C, raptor, Rok, Topors, kis, east, PolD1, mod(mdg4), Gyc76C, Nup358, ovo,
yem, E(bx), ssp2, Kdm5, snama, Blm, Dcr-1, CycE, pzg, Gug, rig, Jarid2, Ubr3, Polr2A, Tudor-SN, nej, mu2, Top2, ADD1, BRWD3, Chd1, rin, Rbf, Duox, mbt,
tral, dom, drosha, hop, Capr, Scm, gwl, woc
